nervous system disorder
Homo sapiens, DisGeNET, all sources

UMLS: C0027765
Class: Disease or Syndrome

Score 0.3 or more (53):
- BDNF (brain derived neurotrophic factor)
- GFAP (glial fibrillary acidic protein)
- TNF (tumor necrosis factor)
- ACHE (acetylcholinesterase (Yt blood group))
- NGF (nerve growth factor)
- SCN8A (sodium voltage-gated channel alpha subunit 8)
- SOD1 (superoxide dismutase 1)
- CASP3 (caspase 3)
- ABCB1 (ATP binding cassette subfamily B member 1)
- SLC2A1 (solute carrier family 2 member 1)
- SLC6A3 (solute carrier family 6 member 3)
- TYMS (thymidylate synthetase)
- CHRNA4 (cholinergic receptor nicotinic alpha 4 subunit)
- CSF3 (colony stimulating factor 3)
- DHFR (dihydrofolate reductase)
- DPYD (dihydropyrimidine dehydrogenase)
- MTHFR (methylenetetrahydrofolate reductase)
- NOS1 (nitric oxide synthase 1)
- NOTCH1 (notch receptor 1)
- PENK (proenkephalin)
- PRODH (proline dehydrogenase 1)
- PTGS2 (prostaglandin-endoperoxide synthase 2)
- TTPA (alpha tocopherol transfer protein)
- TTC19 (tetratricopeptide repeat domain 19)
- ADRB2 (adrenoceptor beta 2)
- ASCL1 (achaete-scute family bHLH transcription factor 1)
- ATF3 (activating transcription factor 3)
- CASP9 (caspase 9)
- ABCC2 (ATP binding cassette subfamily C member 2)
- CYP2C8 (cytochrome P450 family 2 subfamily C member 8)
- CYP2C9 (cytochrome P450 family 2 subfamily C member 9)
- EN1 (engrailed homeobox 1)
- FOXG1 (forkhead box G1)
- FOS (Fos proto-oncogene, AP-1 transcription factor subunit)
- GUSB (glucuronidase beta)
- ID3 (inhibitor of DNA binding 3)
- KCNQ2 (potassium voltage-gated channel subfamily Q member 2)
- MTRR (5-methyltetrahydrofolate-homocysteine methyltransferase reductase)
- NEUROD1 (neuronal differentiation 1)
- NFATC2 (nuclear factor of activated T cells 2)
- SERPINE1 (serpin family E member 1)
- ATXN8OS (ATXN8 opposite strand lncRNA)
- SELENOP (selenoprotein P)
- SHMT1 (serine hydroxymethyltransferase 1)
- SLC10A2 (solute carrier family 10 member 2)
- SLC18A2 (solute carrier family 18 member A2)
- SLC19A1 (solute carrier family 19 member 1)
- ABCG2 (ATP binding cassette subfamily G member 2 (JR blood group))
- NOD1 (nucleotide binding oligomerization domain containing 1)
- PNPLA6 (patatin like domain 6, lysophospholipase)
- ARFGAP1 (ARF GTPase activating protein 1)
- CAMKK1 (calcium/calmodulin dependent protein kinase kinase 1)
- HES5 (hes family bHLH transcription factor 5)

Score 0.1 to 0.3 (10):
TP53, APOE, CACNA1A, HTT, MAPT, MECP2, NEFL, SNCA, TARDBP, ATF7IP

Score below 0.1, mostly text-mined (913):
AQP4, NFE2L2, PRNP, ATP1A3, TSPO, CDK5, EPO, FMR1, FXN, VEGFA, PRRT2, C9orf72, GABPA, GAD1, GRIN2B, HCRT, IL6, L1CAM, NPC1, UBE3A, ARX, C20orf181, ACTB, TOR1A, MTOR,
GLP1R, IL10, OPA1, REST, SLC1A2, APP, AR, COMT, CSF2, DRD2, GCG, GLRA1, LAMC2, MAOA, MAOB, REN, THBS1, MFN2, SETX, ALB, BCHE, CHI3L1, CSF1R, ENO2, FUS,
HMGB1, HPRT1, CD46, MOG, PLAT, POLG, ATXN1, CDKL5, TPI1, UCHL1, VCP, SIRT1, CNTNAP2, ERVW-1, WWOX, SLC12A5, MIR21, AHR, AKT1, ABCD1, ATM, CNR1, CNR2, CP, CTNNB1,
DYRK1A, GAD2, GCH1, GNAO1, GRN, GRM5, IGF1, IL1B, IL17A, LCN2, LRP2, MPZ, P2RX7, PIK3CA, PIK3CB, PIK3CD, PIK3CG, PPARG, RELN, SCN1A, SNAP25, ABCC8, NR2E1, TNFRSF1B, TTR,
XPA, PLA2G6, LGI1, HDAC6, SPTLC1, PNKP, MGLL, MCF2L, ATL1, FTO, EHMT1, NLRP3, MIR146A, ZGLP1, ERVK-20, AAVS1, ADAM10, APOD, ATP7B, AVP, BRCA2, DDR1, CALCA, CASP1, CLU,
TPP1, CLN3, CREB1, CRP, CSH1, CSH2, CST3, CSTB, CUX1, CX3CR1, DAPK1, ACE, DECR1, DLG3, DNMT1, DPYSL2, EIF2B1, EIF4G2, EPHA4, ERCC6, FAAH, FANCD2, GLUL, GRM2, HCLS1,
HDAC1, HDAC2, NRG1, HLA-DQB1, HLA-DRB1, HSPA4, HTR1A, HTR7, IFNG, IGFALS, IL2RB, IDO1, ITIH4, ITPR1, KCNC3, KIF5A, LMNB1, MMP9, MSMB, MT-ATP6, NUCLEOLIN, NDUFS4, NEFH, NHS, NOTCH3,
NOVA1, NR4A2, PAFAH1B1, PITX2, PLG, PLP1, PTPA, MAPK1, MAPK3, PSPN, PSEN1, PSMD2, PSPH, PTEN, PTN, PVALB, REG1A, RIT2, SORT1, S100B, ATXN2, SCT, CCL2, CCL5, SLC12A2,
SMPD1, SOX2, SOX10, SPAST, STXBP3, SURF1, TCF3, TRBV20OR9-2, TOP1, TRPM2, VRK2, ZIC1, MANF, SLC7A5, DENR, KHSRP, RNMT, BANF1, HDAC3, EIF2B4, EIF2B2, EIF2S2, SLC6A5, HDAC9, SLC12A6,
DNM1L, RIDA, SIGMAR1, MICU1, CFDP1, SLC9A6, CTCF, PPARGC1A, PSIP1, SIRT2, SV2C, CYFIP1, NCS1, AUTS2, SACS, HSPB8, CYFIP2, SIGLEC7, DISC1, PYCARD, CXXC1, GEMIN4, EXOSC3, TOLLIP, APTX,
VPS13D, SMPD3, SEMA6A, SLC25A19, ERVK-6, PINK1, DDHD1, MTDH, RBM45, BPIFA2, CHCHD10, IGLON5, MIR132, AARS1, ABCA1, ABCA2, ABO, ACR, ADAR, ADCYAP1, ADCYAP1R1, PARP1, ADRA1A, ADRA2B, GRK2,
ADSL, AGER, JAG1, AGT, AGTR1, AHSG, ALDH3A2, ALOX15, ALPL, ANK3, ANPEP, ANXA1, ANXA2, BIRC3, FAS, FASLG, BMAL1, ARSA, ASPA, ATP1A2, KIF1A, B2M, BACH1, BCS1L, BLM,
DST, BRS3, BST2, BTN1A1, CACNA1D, CACNA1F, CACNB4, CALB1, CALR, CAMK2B, CAPN1, CAPN2, CAST, CASP6, CAV1, SERPINH1, CD1D, CD40LG, CD68, CDH13, CDKN2A, CDKN2B, CEBPB, CEBPD, CHD2,
ERCC8, CLCN2, CCR4, CCR5, COL9A1, COL9A2, COL9A3, COMP, COX15, CPE, CREBBP, CRK, CRMP1, CRYBB1, MAPK14, NCAN, CTLA4, CTSB, CYP1A2, CYP2B6, CYP2D6, CYP27A1, DARS1, DBH, DBN1,
DCTN1, CYB5R3, NQO1, DLD, DLG4, DLX6, DNM1, DNM2, DPP4, DRD4, RCAN1, EBF1, ECM1, EDNRA, EEF1A2, ELK3, EMX2, EPHB1, EPHB2, ERBB4, ERCC2, ERG, ESR1, F2R, FABP7,
FCN2, FGF2, FOXE1, FOXM1, FLNA, FOLH1, AFF2, GABRA3, GABRG3, B4GALNT1, GAP43, GBA1, GC, GCDH, GCHFR, GDF1, GGTA1P, GJB1, GLB1, GLRA2, GLUD1, GPI, GPM6B, CXCR3, GPER1,
GPR35, GPR42, GPX1, GPX4, GRIA2, GRIA3, GRIK1, GRIN2A, GRIN2D, GRM1, GRP, GRPR, GSK3B, H2AZ1, HSD17B10, HARS1, HCFC1, HCRTR2, HIP1, HK1, HLA-A, HLA-DQA1, HLA-DQB2, HLA-DRB6, HMOX1,
HNRNPA1, AGFG1, AGFG2, HRES1, HSPA9, HSPB1, HSPB2, HTC2, HTR2A, IDH3A, IDS, IDUA, IFNB1, IGF2, IL2, IL2RA, IL4, IL12A, IL18, ILF2, CXCL10, INS, INPPL1, ISG20, ITPR3,
KCNJ5, KCNQ1, KIFC1, LEP, LIG4, LRPAP1, LTBP3, SH2D1A, LYZ, MAB21L1, MAG, MANBA, MAP1B, MDK, MEF2A, MEF2C, MEFV, MAP3K5, MITF, ATXN3, MME, MNAT1, MOV10, MPO, MST1R,
MT-CO1, MT-ND6, MTR, RNR2, MYLK, NAGA, NCAM1, NDUFV1, NFKB1, NGFR, NQO2, NMT1, NOS2, NOVA2, PNP, NPTX2, NRGN, NTF3, DDR2, NTS, OGDH, OXA1L, P2RY6, PAK1, PRKN,
PARN, PCSK2, PDE7A, PDGFB, PDGFRB, ENPP2, PDYN, SERPINF1, PEX1, PEX6, PITX3, PLA2G1B, PLA2G2A, PLA2G4A, PMP22, POLD2, POMC, PON1, PPARA, PPP2R2B, PPT1, PREP, PRF1, PRKCA, PRKCB,
PRKD1, MAPK8, MAPK9, MAPK10, MAP2K7, EIF2AK2, HTRA1, PSMA1, PTX3, PURA, PVR, NECTIN1, ALDH18A1, QARS1, QDPR, RAB27A, RANBP2, RET, RGS4, RPA1, RPS27, S100A1, S100A6, SCN2A, CCL17,
CXCL12, SFRP2, SLAMF1, SLC1A1, SLC1A3, SLC4A3, SLC2A4, SLC6A1, SLC6A2, SLC22A4, SMARCA1, SMARCA4, SNCG, SOD2, SPTAN1, SRY, SSTR4, STAT1, STAT3, ELOVL4, SULT1A1, VAMP1, TAC1, TBP, TERT,
TGFBR2, TGM2, TH, THM, TIMP1, NKX2-1, TLR2, TLR4, TMSB4X, CLEC3B, TNFAIP1, TPH1, TPO, TRPC3, TRPC6, TSC2, TTK, TWIST1, TXN, TXNRD1, UBB, UCP2, UTRN, VDAC1, VDR,
VRK1, WNT1, XRCC1, YWHAG, YWHAZ, ZIC2, TUBA1A, CXCR4, SCLC1, RAB7A, ST8SIA4, AIMP2, GAN, TAF15, AKAP1, FZD4, PLA2G10, ULK1, CUL1, SEMA7A, PIK3R3, DEGS1, KMO, TP63, PDE5A,
BECN1, RIPK1, TNFRSF14, SUCLA2, SYNGAP1, PROM1, ALKBH1, CDK5R1, NR1I2, WASF1, AP3D1, HSPB3, ARTN, MAP7, USP14, USP6, INA, HGS, LPAR2, CACNA2D2, PIWIL1, ADGRG1, EFTUD2, KL, ADIPOQ,
GRAP2, NTN1, GSTO1, PICK1, LITAF, CLOCK, MAD2L1BP, HDAC4, RAPGEF5, KIAA0319, SV2A, KBTBD11, AKT3, SRA1, SH2B3, ABCB6, PQBP1, MPHOSPH6, TUBA1B, IRF9, TUBB3, TUBB4A, RBM14, TOMM40, HAX1,
SEMA4D, KAT5, CXCL13, NPC2, AHSA1, CELF2, CXCR6, CERS1, NRG3, OGA, SEPTIN9, CPLX2, NEU3, PDE10A, TCERG1, IMMT, TPPP, WDR45, POLG2, PDCD10, EXOSC8, NLRP1, CNKSR2, NLGN1, MORC2,
WDR37, RPH3A, TRAK1, RAB3GAP1, SHANK2, NT5C2, KDM1A, TNIK, SMG1, NMNAT2, ERC1, KIF1B, IQSEC2, SARM1, KANK1, PMPCA, DDHD2, BICD2, USP22, ATP13A2, SIRT5, BRD4, SLC39A14, LPAR3, SMUG1,
DAPK2, SLC20A2, FRRS1L, EID1, CIZ1, QPCT, RNF19A, POLDIP2, ABHD12, DGCR5, TPK1, NOX1, AGO2, HPGDS, TMEM97, TRIB2, ACAD9, STRN4, GPSM2, UBQLN2, UBQLN1, SLC40A1, SHANK1, NDUFA13, SEPSECS,
TLR7, RXFP3, DACT1, TRPV2, TRAPPC4, DCDC2, TDP2, UFM1, CD244, ATP8A2, TREM2, RETREG1, GTPBP2, TMED9, TRPM4, NDE1, TRPM7, SLC25A38, ANO1, AGGF1, ANO10, DARS2, SHQ1, PI4K2A, ASIC4,
SLC30A10, OSGEP, PRPF40A, VAC14, IARS2, TDP1, KLHL7, RNF20, CELF4, LGALS14, FAM20C, ACKR3, PDXP, SLC17A7, ANO2, PELI1, MCOLN1, TBC1D24, GBA2, NGB, DMRT3, TRPV4, LGR6, GAS5, CELF5,
STEEP1, GOLPH3, SLC39A8, NOD2, ROBO3, CPEB1, NMNAT1, REEP1, STK33, SCNM1, METRN, SLC52A2, MUL1, UBA5, OPA3, SLC19A3, SRCIN1, COL18A1, WNT5B, NDEL1, AKR1E2, ARMC10, DTNBP1, SLITRK6, SETD3,
CARD11, ZNF469, GPT2, CNDP1, SHANK3, IL33, UBXN11, MTG1, CADPS2, FOXP2, CDCA5, SLC52A3, SLC26A8, GRIN3A, MRGPRX3, MRGPRX4, SLC16A10, RLN3, LRRK2, JDP2, CANT1, WDR81, NEU4, ACMSD, GPR151,
TAAR1, TRIM40, PIWIL4, TTC36, OR2AG1, FBXL14, PWAR1, GCOM1, NRG4, MANEAL, PDIK1L, PROM2, PLB1, ZSWIM2, PPM1K, ABCA13, AMOT, CBLL2, DNAAF4, MARCHF10, OXER1, GLIS3, RLS1, MPEG1, ZUP1,
GPRC6A, ANKK1, MFSD8, NALCN, MRGPRX1, IS1, H19, PGP, PIGW, BTBD8, SLC9A9, LIN9, RAB7B, ABCB5, SYT10, NACA2, TGM6, MALAT1, KRTAP10-1, MIR148A, MIR155, MIR212, MIR27B, MIR17HG, CDNF,
VN1R17P, GPR166P, BDNF-AS, ATXN7L3B, MIR574, RGPD2, CDKN2B-AS1, MIR147B, ERVK-18, UPK3B, FMR1-IT1, ERVK-32, STIN2-VNTR
